# Gtr1-Gtr2 GTPase complex

Organism: Aspergillus nidulans FGSC A4
Source: Gene Ontology annotations
Aspect: cellular component
Evidence codes: IBA biological aspect of ancestor; IEA electronic annotation

A heterodimer GTPase complex. In S. cerevisiae, this complex contains Gtr1p and Gtr2p proteins.

Genes annotated directly (2):
- ANIA_00953 (GTR/RAG family Ras-related GTP-binding protein): part of, IBA; IEA
- ANIA_08796 (Rag GTPase GTR1): part of, IBA; IEA

Identifier: GO:1990131
Parent terms: is a GTPase complex
